# synapse assembly involved in innervation

Organism: Xenopus tropicalis
Source: Gene Ontology annotations
Aspect: biological process
Evidence codes: IBA biological aspect of ancestor

The assembly of a synapse within a target tissue in which a nerve is invading.

Genes annotated directly (1):
- fbxo45 (F-box protein 45): involved in, IBA

Identifier: GO:0060386
Synonyms: synapse biogenesis involved in innervation; synaptogenesis involved in innervation
Parent terms: is a synapse assembly; part of innervation
